Organism: Homo sapiens
Source: Gene Ontology annotations
Aspect: biological process
Evidence codes: IBA biological aspect of ancestor; IDA direct assay; IEA electronic annotation; IEP expression pattern; IMP mutant phenotype; ISS sequence or structural similarity; NAS non-traceable author statement; TAS traceable author statement

Genes annotated directly (44):
- GOT1 (glutamic-oxaloacetic transaminase 1): involved in, IEP PMID:8396422
- HDAC5 (histone deacetylase 5): involved in, NAS PMID:18184930
- SORBS1 (sorbin and SH3 domain containing 1): involved in, ISS PMID:11001060
- PIK3R1 (phosphoinositide-3-kinase regulatory subunit 1): involved in, IDA PMID:27708159; ISS; IEA
- PLA2G1B (phospholipase A2 group IB): involved in, ISS PMID:1918029
- AKT2 (AKT serine/threonine kinase 2): involved in, IMP PMID:16814735
- LPIN1 (lipin 1): involved in, IBA; IEA
- IRS1 (insulin receptor substrate 1): involved in, IMP PMID:16814735
- INPP5K (inositol polyphosphate-5-phosphatase K): involved in, IDA PMID:12556481
- IRS2 (insulin receptor substrate 2): involved in, IMP PMID:16814735; IEA
- USF1 (upstream transcription factor 1): involved in, IDA PMID:19303849
- ZFP36L1 (ZFP36 like 1 zinc finger CCCH-type): involved in, IDA PMID:15538381
- SELENOS (selenoprotein S): involved in, TAS PMID:12663463
- PDPK1 (3-phosphoinositide dependent protein kinase 1): involved in, IMP PMID:10567711
- GSK3A (glycogen synthase kinase 3 alpha): involved in, IMP PMID:17569761
- PCSK9 (proprotein convertase subtilisin/kexin type 9): involved in, IEA; ISS PMID:12552133
- DENND4C (DENN domain containing 4C): involved in, ISS; IBA
- TRARG1 (trafficking regulator of GLUT4 (SLC2A4) 1 (gene/pseudogene)): involved in, ISS; IBA; IEA
- RAB31 (RAB31, member RAS oncogene family): involved in, IMP PMID:17189207
- PKLR (pyruvate kinase L/R): involved in, IBA; IEA
- ENPP1 (ectonucleotide pyrophosphatase/phosphodiesterase 1): involved in, IDA PMID:17849011; IDA PMID:7830796
- HDAC9 (histone deacetylase 9): involved in, IDA PMID:19303849
- PIK3CA (phosphatidylinositol-4,5-bisphosphate 3-kinase catalytic subunit alpha): involved in, IDA PMID:24529379
- RHOQ (ras homolog family member Q): involved in, IMP PMID:11309621; IEA
- PRKDC (protein kinase, DNA-activated, catalytic subunit): involved in, IMP PMID:19303849
- CPEB1 (cytoplasmic polyadenylation element binding protein 1): involved in, IDA PMID:18752464
- TBC1D4 (TBC1 domain family member 4): involved in, IMP PMID:22908308; IEA
- SLC2A4 (solute carrier family 2 member 4): involved in, IDA PMID:12556481; IEA; IBA
- KAT2B (lysine acetyltransferase 2B): involved in, IDA PMID:19303849
- MIR103A1 (microRNA 103a-1): involved in, ISS (occurs in liver) PMID:24000013
- PCK1 (phosphoenolpyruvate carboxykinase 1): involved in, IDA PMID:32322062; IBA
- GPLD1 (glycosylphosphatidylinositol specific phospholipase D1): involved in, IDA PMID:15907827
- PRKCI (protein kinase C iota): involved in, ISS; IBA; IEA
- CPEB2 (cytoplasmic polyadenylation element binding protein 2): involved in, IDA PMID:18752464
- PARP1 (poly(ADP-ribose) polymerase 1): involved in, IDA PMID:19303849
- SLC25A33 (solute carrier family 25 member 33): involved in, IDA PMID:17596519
- SYAP1 (synapse associated protein 1): involved in, IMP PMID:23300339; IEA
- INSR (insulin receptor): involved in, IDA PMID:8440175
- MTOR (mechanistic target of rapamycin kinase): involved in, IDA PMID:18372248; IEA
- AKT1 (AKT serine/threonine kinase 1): involved in, IDA PMID:12172553; IMP (occurs in skeletal muscle myoblast) PMID:16814735; IDA PMID:17386266; IDA PMID:24529379
- MIR107 (microRNA 107): involved in, ISS (occurs in liver) PMID:24000013
- PPARG (peroxisome proliferator activated receptor gamma): involved in, IMP PMID:10622252; ISS
- CAPN10 (calpain 10): involved in, IMP PMID:17572128; IEA; ISS PMID:12974673
- TRIB3 (tribbles pseudokinase 3): involved in, IEA; ISS PMID:12791994

Genes annotated directly: involved in, IEA (28):
ALAS1, CA3, RARRES2, SP1, SLC22A12, EEF2K, GCLC, SRSF5, ERRFI1, GSTP1, PAK1, UCP2, FBP1, CBS, SREBF1, FOXE1, CFLAR, RB1, SRD5A1, TAT, PTPN1, SLC9A1, G6PC1, POU4F2, YWHAG,
GHR, PNPLA3, HMGCS2

Genes annotated directly: involved in, ISS; IEA (9):
- EPRS1 (glutamyl-prolyl-tRNA synthetase 1)
- FOXO1 (forkhead box O1)
- INHBB (inhibin subunit beta B)
- MAPKAP1 (MAPK associated protein 1)
- OTOP1 (otopetrin 1)
- PIK3R2 (phosphoinositide-3-kinase regulatory subunit 2)
- RAB10 (RAB10, member RAS oncogene family)
- RAB8A (RAB8A, member RAS oncogene family)
- SLC39A14 (solute carrier family 39 member 14)

Genes annotated directly: involved in, IBA (8):
INSIG2, PCK2, PRKCZ, PKM, LPIN3, RPS6KB1, LPIN2, INSIG1

Genes annotated directly: involved in, ISS (8):
VAMP2 GCK MYO5A XBP1 ADIPOQ BGLAP CEACAM1 RAB13

Further genes annotated to more specific terms (49):
RAF1, BAIAP2, HRAS, APPL1, MAPK3, ZDHHC7, PDPK2P, SOS2, MTCL2, AP3S1, GRB2, PIK3R3, IGF2, FOXO4, GSK3B, IDE, PDE3B, BCAR3, BCAR1, FER, CAV2, PDK2, IGF1, SHC1, STXBP4,
NDEL1, AKT3, PIK3C2A, GRB14, INS, SLC27A1, SOS1, SOCS7, MAPK1, IRS4, IGF1R, DNAI1, GRB10, PDK4, GAB1, PTPN2, IGFBP1, INSRR, FOXC2, APC, SLC27A4, C2CD5, SH2B2, PHIP

GO term: cellular response to insulin stimulus
Any process that results in a change in state or activity of a cell (in terms of movement, secretion, enzyme production, gene expression, etc.) as a result of an insulin stimulus. Insulin is a polypeptide hormone produced by the islets of Langerhans of the pancreas in mammals, and by the homologous organs of other organisms.
Identifier: GO:0032869
Parent terms: is a response to insulin; is a cellular response to peptide hormone stimulus
Child terms with annotated genes: insulin receptor signaling pathway (62); glucose import in response to insulin stimulus (5)
